Relations of Homo sapiens UROC1 in curated interaction databases, through Pathway Commons

UROC1 interacts with ALX1 (IntAct/BioGRID) [PMID 32296183].